Carboplatin
Homo sapiens, Harmonizome dataset CTD Gene-Chemical Interactions

A platinum coordination entity with cis square-planar geometry in which platinum(II) is coordinated to two ammonia ligands and a bidentate cyclobutane-1,1-dicarboxylate ligand. (Chemical Entities of Biological Interest Ontology, CHEBI_31355)

Link: http://ctdbase.org/detail.go?type=chem&acc=D016190
Set type: chemical
Association: gene-chemical associations by manual literature curation
Measurement: association by literature curation

Genes (46):
- CAT (catalase)
- H2AX (H2A.X variant histone)
- KLK3 (kallikrein related peptidase 3)
- MPO (myeloperoxidase)
- BCL2L1 (BCL2 like 1)
- PTGS2 (prostaglandin-endoperoxide synthase 2)
- BAX (BCL2 associated X, apoptosis regulator)
- AKT1 (AKT serine/threonine kinase 1)
- GSTP1 (glutathione S-transferase pi 1)
- XDH (xanthine dehydrogenase)
- NFKB1 (nuclear factor kappa B subunit 1)
- BCL2 (BCL2 apoptosis regulator)
- PARP1 (poly(ADP-ribose) polymerase 1)
- STX2 (syntaxin 2)
- BRCA1 (BRCA1 DNA repair associated)
- STAT6 (signal transducer and activator of transcription 6)
- HMOX1 (heme oxygenase 1)
- CDKN1A (cyclin dependent kinase inhibitor 1A)
- ALDH1A1 (aldehyde dehydrogenase 1 family member A1)
- NFKBIA (NFKB inhibitor alpha)
- IL6 (interleukin 6)
- DCT (dopachrome tautomerase)
- GSR (glutathione-disulfide reductase)
- RBM17 (RNA binding motif protein 17)
- ERBB2 (erb-b2 receptor tyrosine kinase 2)
- SLC31A2 (solute carrier family 31 member 2)
- ALDH3A1 (aldehyde dehydrogenase 3 family member A1)
- CASP3 (caspase 3)
- BIRC2 (baculoviral IAP repeat containing 2)
- SOD1 (superoxide dismutase 1)
- TNF (tumor necrosis factor)
- TP53 (tumor protein p53)
- SLC31A1 (solute carrier family 31 member 1)
- CYCS (cytochrome c, somatic)
- IL6R (interleukin 6 receptor)
- EPCAM (epithelial cell adhesion molecule)
- MYC (MYC proto-oncogene, bHLH transcription factor)
- RELA (RELA proto-oncogene, NF-kB subunit)
- CASP7 (caspase 7)
- TFAP2A (transcription factor AP-2 alpha)
- HAX1 (HCLS1 associated protein X-1)
- SOD2 (superoxide dismutase 2)
- PMAIP1 (phorbol-12-myristate-13-acetate-induced protein 1)
- FSHB (follicle stimulating hormone subunit beta)
- EPO (erythropoietin)
- CASP9 (caspase 9)
